microRNA set: GO0035024 negative regulation of rho protein signal transduction
Species: Homo sapiens
Database: miEAA, miRWalk GO mature

microRNAs (25):
hsa-let-7b-5p, hsa-let-7d-5p, hsa-let-7e-5p, hsa-miR-100-5p, hsa-miR-10a-5p, hsa-miR-124-3p, hsa-miR-127-3p, hsa-miR-1296-5p, hsa-miR-155-5p, hsa-miR-16-5p, hsa-miR-17-5p, hsa-miR-186-5p, hsa-miR-18a-3p, hsa-miR-192-5p, hsa-miR-20a-5p, hsa-miR-21-5p, hsa-miR-30b-5p, hsa-miR-30c-5p, hsa-miR-335-5p, hsa-miR-339-5p, hsa-miR-373-3p, hsa-miR-484, hsa-miR-877-3p, hsa-miR-9-5p, hsa-miR-99a-5p
